Aicardi syndrome
Rattus norvegicus, Rat Genome Database disease ontology annotations

A syndrome that is characterized by absence or underdeveloped tissue connecting the left and right halves of the brain, infantile spasms and chorioretinal lacunae, which are defects in the light-sensitive tissue at the back of the eye.

Identifier: DOID:8461
Synonyms: Agenesis of Corpus Callosum with Chorioretinal Abnormality; Agenesis of Corpus Callosum with Infantile Spasms and Ocular Abnormalities; AIC; Aicardi's Syndrome; Callosal Agenesis and Ocular Abnormalities; chorioretinal anomalies with ACC
Parent terms: is a X-linked monogenic disease; is a syndrome; is a Agenesis of Corpus Callosum; is a Hereditary Eye Diseases; is a Congenital Abnormalities
Evidence codes: ISO sequence orthology

Genes annotated directly (1):
- Arx (aristaless related homeobox): ISO from ClinVar PMID:25741868
